Organism: Mus musculus
Source: Gene Ontology annotations
Aspect: cellular component
Evidence codes: IBA biological aspect of ancestor; IEA electronic annotation; ISO sequence orthology; ISS sequence or structural similarity

Genes annotated directly (4):
- Nelfb (negative elongation factor complex member B): part of, ISS; IBA; IEA; ISO
- Nelfcd (negative elongation factor complex member C/D, Th1l): part of, ISS; IBA; IEA; ISO
- Nelfa (negative elongation factor complex member A, Whsc2): part of, ISS; IBA; IEA; ISO
- Nelfe (negative elongation factor complex member E, Rdbp): part of, IEA; ISS; IBA; ISO

GO term: NELF complex
A complex of five proteins, designated NELF-A, -B, -C, -D, and -E in human, that can physically associate with RNP polymerase II to induce transcriptional pausing.
Identifier: GO:0032021
Synonyms: negative elongation factor complex
Parent terms: is a transcription elongation factor complex
